GO term: E-box binding
Species: Caenorhabditis elegans
Database: Gene Ontology annotations
Description: Binding to an E-box, a DNA motif with the consensus sequence CANNTG that is found in the promoters of a wide array of genes expressed in neurons, muscle and other tissues.
Identifier: GO:0070888
Synonyms: E-box promoter binding
Parent terms: is a RNA polymerase II cis-regulatory region sequence-specific DNA binding
Aspect: molecular function
Evidence codes: IBA biological aspect of ancestor; IDA direct assay

Genes annotated directly (3):
- hlh-1 (Myoblast determination protein 1 homolog): enables, IDA PMID:9187144
- hlh-3 (Helix-loop-helix protein 3): enables, IDA PMID:9187144
- hlh-2 (Helix-loop-helix protein hlh-2): enables, IDA PMID:9187144

Genes annotated directly: enables, IBA (7):
cnd-1, hlh-16, hlh-17, hlh-31, hlh-32, lin-32, ngn-1
